Organism: Homo sapiens
Source: Enrichr library Rummagene signatures
Set type: gene sets mined from supplementary tables of open-access papers
Resource: https://rummagene.com/

Labelled up (130):
ACKR2, ACOX1, AGT, APEX1, APOE, APP, AR, ATF2, ATF4, BMP2, CASR, CCNH, CD38, CD44, CEBPA, CEBPB, CGAS, CHUK, CNOT3, CREB1, CREBBP, CTNNB1, CTSG, CXCL12, ECSIT,
EGF, EGFR, EGR1, ERBB2, ERG, FZD9, GATA1, GDF2, GLI1, GMNN, HGF, IFIH1, IFNA1, IFNA10, IFNA13, IFNA14, IFNA16, IFNA17, IFNA2, IFNA21, IFNA4, IFNA5, IFNA6, IFNA7, IFNA8,
IFNAR1, IFNB1, IFNG, IFNL1, IFNL2, IFNL3, IGF1, IGF1R, IKBKB, IKBKG, IL1A, IL1B, IL1RN, IL5, IL6, INSIG1, IRF3, IRF7, JAK1, JUN, KLF4, KMT2A, LEP, LGR5, MAVS,
MED1, MNDA, MYD88, NCOA2, NFKBIA, NR5A2, NRG1, NSD2, OSM, PGR, PIK3R1, PNPT1, POMC, POU5F1, POU5F1B, PPARA, PPARD, PPARG, PPARGC1A, PRL, PYHIN1, RELA, RIGI, RUNX2, S100A4,
SASH1, SAV1, SIRT1, SMAD1, SMAD3, SOCS1, SOX1, SOX3, SOX4, SOX9, SP1, SPDEF, STAT1, STAT3, STAT4, STING1, STK3, TGFB1, TLR3, TLR4, TLR9, TNF, TP53, TREM1, TREX1,
TRIM24, VDR, VEGFA, ZBTB20, ZMPSTE24

Gene set: PMC7263639-pgen.1008796.s012.xlsx-S4C Table All up-Unnamed 12
Study: PMC7263639
